Organism: Homo sapiens
Source: Harmonizome dataset GeneSigDB Published Gene Signatures
Set type: PubMedID
Association: gene-PubMedID associations by PubMedID of publication reporting gene signature
Measurement: association by data aggregation

Genes (24):
- AKR1C2 (aldo-keto reductase family 1 member C2)
- ALDH1A3 (aldehyde dehydrogenase 1 family member A3)
- CHST15 (carbohydrate sulfotransferase 15)
- CLIC3 (CLIC family member 3)
- DDR1 (discoidin domain receptor tyrosine kinase 1)
- EMP3 (epithelial membrane protein 3 (MAM blood group))
- EPAS1 (endothelial PAS domain protein 1)
- F11R (F11 receptor)
- ITGB4 (integrin subunit beta 4)
- JUP (junction plakoglobin)
- KRT17 (keratin 17)
- KRT5 (keratin 5)
- LAD1 (ladinin 1)
- LAMC2 (laminin subunit gamma 2)
- LITAF (lipopolysaccharide induced TNF factor)
- LSR (lipolysis stimulated lipoprotein receptor)
- PMP22 (peripheral myelin protein 22)
- PYCARD (PYD and CARD domain containing)
- RAB25 (RAB25, member RAS oncogene family)
- S100A14 (S100 calcium binding protein A14)
- SH3YL1 (SH3 and SYLF domain containing 1)
- SLPI (secretory leukocyte peptidase inhibitor)
- SPINT1 (serine peptidase inhibitor, Kunitz type 1)
- VIM (vimentin)

Set: 20521089-Table4
Study: PMID:20521089
Link: http://genesigdb.org/genesigdb/signaturedetail.jsp?signatureId=20521089-Table4
